TMEM242 (Homo sapiens): relations recorded in curated interaction databases

TMEM242 interacts with APOO (BioGRID) [PMID 32877691]; AQP6 (IntAct/BioGRID) [PMID 32296183]; ATP6V0B (IntAct/BioGRID) [PMID 32296183]; BCL2L13 (IntAct/BioGRID) [PMID 32296183]; CMTM8 (BioGRID) [PMID 33961781]; CNR2 (IntAct/BioGRID) [PMID 32296183]; CYB561 (IntAct/BioGRID) [PMID 32296183]; EBP (IntAct/BioGRID) [PMID 32296183]; ELOVL4 (IntAct/BioGRID) [PMID 32296183]; GGT7 (IntAct/BioGRID) [PMID 25416956, 32296183]; GHITM (IntAct/BioGRID) [PMID 32296183]; GJA8 (IntAct/BioGRID) [PMID 32296183]; GOLT1A (IntAct/BioGRID) [PMID 32296183]; GPR12 (BioGRID) [PMID 33961781]; GPR42 (IntAct/BioGRID) [PMID 32296183]; GRINA (IntAct/BioGRID) [PMID 32296183]; HNF4A (BIND) [PMID 14988562]; HNRNPH1 (BioGRID) [PMID 26760575]; HNRNPL (BioGRID) [PMID 28611215]; HSD17B11 (IntAct/BioGRID) [PMID 32296183]; IL10RA (IntAct/BioGRID) [PMID 32296183]; IMMP1L (IntAct/BioGRID) [PMID 31617661]; JAGN1 (IntAct/BioGRID) [PMID 32296183]; MFSD2A (IntAct/BioGRID) [PMID 32296183]; MFSD6 (IntAct/BioGRID) [PMID 32296183].
TMEM242 interacts with MSMO1 (IntAct/BioGRID) [PMID 32296183]; MTIF3 (IntAct/BioGRID) [PMID 32296183]; NDUFA3 (IntAct/BioGRID) [PMID 32296183]; PARL (IntAct/BioGRID) [PMID 31617661]; PLP1 (IntAct/BioGRID) [PMID 32296183]; RNF5 (IntAct/BioGRID) [PMID 25416956]; SFXN1 (BioGRID) [PMID 34079125]; SGPL1 (IntAct/BioGRID) [PMID 32296183]; SLC10A1 (IntAct/BioGRID) [PMID 32296183]; SLC10A6 (IntAct/BioGRID) [PMID 32296183]; SLC19A3 (IntAct/BioGRID) [PMID 32296183]; SLC22A9 (IntAct/BioGRID) [PMID 28514442, 33961781]; SLC29A2 (IntAct/BioGRID) [PMID 32296183]; SLC2A12 (IntAct/BioGRID) [PMID 28514442, 33961781]; SLC30A3 (IntAct/BioGRID) [PMID 32296183]; SLC6A1 (BioGRID) [PMID 33961781]; SLC6A20 (BioGRID) [PMID 33961781]; SPAG6 (BioGRID) [PMID 33961781]; SYNJ2BP (IntAct/BioGRID) [PMID 32296183]; TMBIM1 (IntAct/BioGRID) [PMID 32296183]; TMEM179B (IntAct/BioGRID) [PMID 32296183]; TMEM31 (BioGRID) [PMID 32296183]; TMEM51 (IntAct/BioGRID) [PMID 32296183]; TMEM63A (IntAct/BioGRID) [PMID 28514442, 33961781]; TMIE (BioGRID) [PMID 32296183].
TMEM242 interacts with TRIM25 (BioGRID) [PMID 29117863]; VKORC1 (BioGRID) [PMID 21103663].